Organism: Rattus norvegicus
Source: Alliance of Genome Resources disease annotations
Evidence codes: IEA electronic annotation

Associated genes (1):
- Gata4 (GATA binding protein 4): implicated via orthology, IEA based on GATA4 (Hsa), Gata4 (Mmu)

Disease: atrial heart septal defect 2
An atrial heart septal defect type 2 that has material basis in heterozygous mutation in the GATA4 gene on chromosome 8p23.
Identifier: DOID:0110107
Synonyms: ASD2; Atrial Septal Defect 2
Parent terms: is a autosomal dominant disease; is a atrial heart septal defect
